Organism: Homo sapiens
Source: Harmonizome dataset Pathway Commons Protein-Protein Interactions
Set type: interacting protein
Association: protein-protein associations from low-throughput or high-throughput protein-protein interaction data
Measurement: association by data aggregation

Genes (427):
A1CF, ADD3, AKAP8, ALYREF, ANKRD52, APOB, ASF1A, ASPH, ATIC, ATXN2L, BANF1, BYSL, C19orf53, C1QBP, CAMSAP3, CAPRIN1, CCDC180, CCDC59, CCDC86, CDC5L, CELF1, CENPV, CGGBP1, CHD4, CIRBP,
CMAS, CNBP, COPS5, CPSF1, CPSF6, CPSF7, CRYZ, CSDE1, CSTF2, CTCF, CWF19L1, DAZAP1, DDB1, DDB2, DDX1, DDX17, DDX18, DDX21, DDX28, DDX3X, DDX41, DDX5, DDX55, DDX6, DECR1,
DHRS2, DHX15, DHX30, DHX33, DHX37, DHX9, DIS3, DIS3L2, DNAJC9, DNM2, DTYMK, DUS3L, EFTUD2, EHHADH, EIF2AK2, EIF2S1, EIF2S2, EIF2S3, EIF4A1, EIF4A3, EIF4H, ELAVL1, ELAVL2, ELF1, EPB41L2,
EPB41L5, ERI1, ESRP2, EWSR1, EXOSC1, EXOSC10, EXOSC2, EXOSC4, EXOSC5, EXOSC6, EXOSC7, EXOSC9, FAM120A, FANCI, FARP1, FARS2, FBL, FUBP1, FUBP3, FUS, G3BP1, G3BP2, GEMIN2, GEMIN4, GEMIN5,
GLUD1, GNL2, GRB7, GRSF1, GRWD1, GTF2I, H1-0, H1-10, H1-2, H1-4, H1-5, H2BC1, H4C6, HDLBP, HEXIM1, HMGB1, HMGB2, HMGB3, HNRNPA0, HNRNPA1, HNRNPA2B1, HNRNPA3, HNRNPAB, HNRNPC, HNRNPD,
HNRNPDL, HNRNPF, HNRNPH1, HNRNPH2, HNRNPH3, HNRNPK, HNRNPL, HNRNPLL, HNRNPM, HNRNPR, HNRNPU, HNRNPUL1, HP1BP3, HSDL2, HSPA1B, HSPA8, HSPA9, IFRD2, IGF2BP1, IGF2BP2, IGF2BP3, ILF2, ILF3, IMP3, ISY1,
KARS1, KHDRBS1, KHSRP, KIFC1, KLF16, KRR1, KRT8, LARP1, LARP4, LARP7, LGSN, LIG3, LRPPRC, LRRC59, LSM1, LSM14B, LSM2, LSM3, LSM4, LSM6, LSM7, LUC7L, LUC7L2, LUC7L3, LYAR,
LYZ, MACF1, MAP4, MARCKS, MARK2, MAZ, MCM3, METTL16, METTL17, MGME1, MGMT, MOGS, MORF4L2, MOV10, MPG, MPHOSPH10, MPND, MRM1, MRPL11, MRPL22, MRPS2, MRPS23, MRPS9, MSH2, MSH3,
MSH6, MSI2, MTREX, MYBBP1A, NAA38, NCBP1, NCBP2, NHP2, NME4, NONO, NOP10, NOP9, NSUN2, NSUN4, NUCLEOLIN, NUDCD1, NUDT21, NUP85, NUSAP1, NXF1, PABPC3, PABPC4, PABPN1, PARP1, PARP2,
PATL1, PATZ1, PCBP1, PCBP2, PECR, PEG10, PES1, PHAX, PICALM, PLRG1, PNKP, POLB, POLDIP3, POLG, POLG2, POLR1C, POLR2E, POLR2H, POLR3A, POLR3B, POLR3C, POLR3D, POLR3E, POLR3F, POLR3H,
POLRMT, PPM1G, PPP6R3, PRKDC, PRPF19, PRPF31, PSMC6, PSPC1, PTBP1, PTCD1, PTCD3, PURA, PURB, PWP2, PYM1, QKI, RALY, RAMAC, RBM10, RBM14, RBM19, RBM3, RBM34, RBM39, RBM4,
RBM42, RBMX, RBMXL2, RECQL, RFC1, RFC2, RFC3, RFC4, RFC5, RNASEH1, RNMT, RPA1, RPA2, RPA3, RPF2, RPL17, RPL19, RPL22, RPL23, RPL23A, RPL24, RPL26, RPL26L1, RPL27A, RPL3,
RPL31, RPL32, RPL35, RPL36A, RPL38, RPL8, RPS10, RPS11, RPS13, RPS14, RPS15A, RPS18, RPS2, RPS23, RPS24, RPS25, RPS26, RPS29, RPS3, RPS3A, RPS4X, RPS4Y1, RPS4Y2, RPS6, RPS7,
RPS8, RPS9, RPUSD2, RSL1D1, RTCA, RTCB, RTRAF, SART1, SEC31B, SEPSECS, SERBP1, SF1, SF3B1, SF3B2, SFPQ, SGPL1, SHPRH, SLC25A1, SLC38A12, SLIRP, SMARCAL1, SND1, SNRNP200, SNRPA, SNRPB,
SNRPB2, SNRPD1, SNRPD3, SNRPF, SNRPG, SPATS2L, SRP14, SRP9, SRSF1, SRSF2, SRSF3, SRSF4, SRSF5, SRSF6, SRSF7, SSB, SSBP1, STAU1, STK25, STRAP, STRBP, SUB1, SYNCRIP, SYNE1, TAB1,
TAB3, TAF15, TARDBP, TBL3, TFAM, TFB2M, TFPI, THRAP3, TIA1, TIAL1, TMEM214, TOP1, TRIM25, TRIM56, TRIM71, TRMT112, TRMT2A, TRMT6, TRMT61A, TRUB2, TSLIG2, TSLIG3A, TSLIG3B, TSLIG3C, TTN,
TUT4, U2AF1, U2AF2, UBC, UHRF1, UPF1, USP10, USP36, USP39, UTP18, WDR3, WDR36, XPA, XRCC1, XRCC5, XRCC6, XRN2, YBX1, YBX2, YBX3, ZC2HC1A, ZC3H15, ZC3HAV1, ZCCHC3, ZFP91,
ZFR, ZNF787

Gene list: LIN28B
lin-28 homolog B (C. elegans). The protein encoded by this gene belongs to the lin-28 family, which is characterized by the presence of a cold-shock domain and a pair of CCHC zinc finger domains. This gene is highly expressed in testis, fetal liver, placenta, and in primary human tumors and cancer cell lines. It is negatively regulated by microRNAs that target sites in the 3' UTR, and overexpression of this gene in primary tumors is linked to the repression of let-7 family of microRNAs and derepression of let-7 targets, which facilitates cellular transformation. [provided by RefSeq, Jun 2012] (NCBI Entrez Gene Database, 389421)
Link: http://www.ncbi.nlm.nih.gov/gene/389421
